Organism: Homo sapiens
Source: Harmonizome dataset HPO Gene-Disease Associations
Set type: phenotype
Association: gene-phenotype associations by mapping disease genes to disease phenotypes
Measurement: association by data aggregation

Genes (436):
AAAS, ABCA4, ABCD3, ABHD12, ACO2, ACOX1, ACTB, ACTG1, ADA2, AGXT, AIPL1, ALDH1A3, ALG13, ALG3, AMPD2, ANKRD11, ANTXR1, AP1S2, ARL2BP, ARL6, ARSA, ARVCF, ARX, ASPA, ASXL1,
ATIC, ATP1A3, ATP6V0A2, ATRX, ATXN1, ATXN7, AUH, B3GALNT2, B3GLCT, B3GNT1, B9D1, B9D2, BCAP31, BCOR, BCS1L, BEST1, BMP4, BRAF, BTD, C19orf12, C4A, CA2, CA4, CASK, CASR,
CBS, CC2D2A, CCDC22, CDHR1, CEP290, CERKL, CFAP418, CHD7, CHN1, CHSY1, CISD2, CLCN2, CLCN7, CLN3, CLRN1, CNGA1, CNGB1, CNNM4, COA5, COL4A1, COMT, COX10, COX14, COX15, COX20,
COX6B1, COX7B, CRB1, CRPPA, CRX, CTC1, CYP27A1, CYP7B1, DDHD2, DDX11, DHCR7, DHDDS, DKC1, DNAJC19, DNM1L, DNMT1, DOCK6, DPM1, DPM2, DPYD, EBP, EIF2B1, EIF2B2, EIF2B3, EIF2B4,
EIF2B5, ELP1, ELP4, EPG5, ERCC1, ERCC2, ERCC3, ERCC4, ERCC5, ERCC6, ERCC8, ERF, EYS, FA2H, FAM111A, FAM161A, FANCB, FASTKD2, FGFR1, FGFR2, FGFR3, FH, FKRP, FKTN, FLVCR1,
FNBP4, FOXRED1, FSCN2, FXN, GABRD, GALC, GALNTL5, GATA2, GDF3, GDF6, GJA1, GJC2, GLA, GLB1, GLI2, GMPPA, GMPPB, GNA11, GNAQ, GNAS, GP1BB, GRN, GUCA1B, GUCY2D, HARS1,
HESX1, HIRA, HLA-B, IDH3B, IDS, IGBP1, IKBKG, IL10, IL11RA, IL12RB2, IL23R, IMPDH1, IMPG2, INPP5E, IQCB1, KCNAB2, KCNJ13, KIF11, KIF7, KIZ, KLHL7, KRAS, L2HGDH, LAMB1, LARGE1,
LCA5, LETM1, LHX3, LHX4, LRAT, LRP4, LRP5, MAK, MAP2K1, MAP2K2, MBTPS2, MC1R, MCOLN1, MEF2C, MEFV, MERTK, MFN2, MFRP, MFSD8, MGP, MITF, MKS1, MMUT, MOGS, MPLKIP,
MT-CO1, MT-CO2, MT-CO3, MT-CYB, MT-ND1, MT-ND2, MT-ND4, MT-ND5, MT-ND6, MT-TF, MT-TH, MT-TK, MT-TL1, MT-TP, MT-TQ, MT-TS1, MT-TS2, MT-TW, MTFMT, MTO1, MTPAP, MTRFR, MVK, MYO5A, NAA10,
NAGA, NALCN, NBAS, NDP, NDUFA1, NDUFA10, NDUFA11, NDUFA12, NDUFA2, NDUFA9, NDUFAF1, NDUFAF2, NDUFAF3, NDUFAF4, NDUFAF5, NDUFAF6, NDUFB3, NDUFB9, NDUFS1, NDUFS2, NDUFS3, NDUFS4, NDUFS6, NDUFS7, NDUFS8,
NDUFV1, NDUFV2, NEK2, NELFA, NFIX, NIPBL, NLRP3, NMNAT1, NOD2, NOTCH3, NR2E3, NR2F1, NR4A2, NRL, NSD2, NT5C2, NUBPL, NUP62, OCA2, OFD1, OPA1, OPA3, OTX2, PANK2, PAX2,
PAX6, PCARE, PCK1, PDE6A, PDE6B, PDE6G, PDHX, PDSS1, PET100, PEX1, PEX10, PEX11B, PEX12, PEX13, PEX14, PEX16, PEX19, PEX2, PEX26, PEX3, PEX5, PEX6, PIEZO2, PIK3CA, PLA2G6,
PLP1, PNPLA6, POLG, POLR3A, POMGNT1, POMGNT2, POMK, POMT1, POMT2, PORCN, POU1F1, PPT1, PRCD, PRDM16, PRKAR1A, PROKR2, PROM1, PROP1, PRPF3, PRPF31, PRPF4, PRPF6, PRPF8, PRPH2, PRPS1,
PSAP, PTCH1, PTEN, PTF1A, PTPN22, RAB18, RAB23, RAB3GAP1, RAB3GAP2, RBM10, RBP3, RD3, RDH12, RECQL4, RGR, RHO, RLBP1, RNF216, ROM1, RP1, RP2, RP9, RPE65, RPGR, RPGRIP1,
RPGRIP1L, RPIA, RPS6KA3, RXYLT1, SAG, SALL4, SCN8A, SDHA, SEMA3E, SEMA4A, SETBP1, SH2B1, SH3BP2, SIL1, SIX6, SKI, SLC19A2, SLC25A19, SLC29A3, SLC45A2, SLC52A2, SLC52A3, SLC7A14, SMOC1, SNAP29,
SNRNP200, SNX10, SOST, SOX2, SOX3, SPATA7, SPG7, ST3GAL5, STAMBP, STAT4, STT3B, STUB1, SUMF1, SURF1, TACO1, TBC1D20, TBC1D24, TBC1D7, TBX1, TCIRG1, TCTN2, TFG, TGFB1, TIMM8A, TLR4,
TMEM126A, TMEM216, TMEM231, TMEM67, TMEM98, TNFRSF11A, TNFRSF11B, TNFSF11, TOPORS, TPI1, TSC1, TSC2, TSFM, TTC8, TUB, TUBA8, TUBB4A, TUBGCP6, TULP1, TWIST1, TWNK, TYR, UBE3B, UCHL1, UFD1,
USH2A, VCAN, VPS13B, WASHC5, WDPCP, WFS1, WNT3, WWOX, YAP1, ZNF513, ZNF592

Gene list: abnormality of the optic nerve
Abnormality of the optic nerve. (Human Phenotype Ontology, HP_0000587)
Link: http://compbio.charite.de/hpoweb/showterm?id=HP:0000587
